GOBP_NUCLEOTIDE_EXCISION_REPAIR
Homo sapiens, MSigDB 2026.2.Hs, GO biological process

nucleotide-excision repair

Exact source: GO:0006289

Members (92):
ACTB GTF2H1 XPA GTF2H2C_2 ERCC6 RPA3 SMARCE1 SLC30A9 ERCC1 POLL DPF2 GTF2H4 BIVM CREBBP RAD23B SMARCD1 USP7 ARID2 ERCC5 GTF2H2C GTF2H2 ATXN3 SMARCA4 DDB1 UVSSA
BRD7 SLX4 POLD1 FANCC RPA2 ERCC8 SMARCC2 ACTL6A RPA1 POLD3 BCL7A HUS1 ARID1A XAB2 OGG1 PBRM1 XPC USP44 USP45 POLE ARID1B DPF1 BRIP1 PNKP PHF10
GTF2H3 RAD23A FAN1 SMARCC1 ELOF1 MNAT1 ACTL6B BCL7B HMGB1 BCL7C BRCA2 RPA4 SIRT1 POLK SMARCA2 DDB2 COMMD1 ERCC2 SMARCB1 GTF2H5 RAD52 HUS1B ERCC4 RNF111 KAT7
CDK7 CETN2 KAT5 SMARCD2 ERCC3 NTHL1 LIG4 CUL4B EP300 POLR2I CUL4A SMARCD3 RBX1 DPF3 CCNH WHR1 TP53
